Gene list: vulvovaginitis
Species: Homo sapiens
Database: Harmonizome dataset DISEASES Text-mining Gene-Disease Association Evidence Scores
Set type: disease
Association: gene-disease associations from automated text-mining of biomedical literature
Measurement: association by text-mining

Genes (23):
DEFA5, NAA50, GYPC, ID2, CA3, HSPD1, PI3, F2RL1, ALLC, CSN1S1, HSPA4, SERPINH1, GPC3, HBEGF, LAP3, IL10, CXCL8, LTF, IL1RN, MGAM, CD79A, INS, HLA-B
